Organism: Homo sapiens
Source: MSigDB 2026.2.Hs, GO biological process

Members (6):
- OCLN (occludin)
- CORO1B (coronin 1B)
- RIPOR2 (RHO family interacting cell polarization regulator 2)
- CFL1 (cofilin 1)
- EDNRA (endothelin receptor type A)
- RAB13 (RAB13, member RAS oncogene family)

Set: GOBP_PROTEIN_LOCALIZATION_TO_CELL_LEADING_EDGE
protein localization to cell leading edge
Exact source: GO:1902463
